Organism: Homo sapiens
Source: Enrichr library Rummagene signatures
Set type: gene sets mined from supplementary tables of open-access papers
Resource: https://rummagene.com/

Labelled up (390):
SCARB1, HTRA1, CDCA5, WDR62, CTDSPL, KAT2A, SKA1, SPINK4, E2F1, GSTM4, CDCA8, VIPR1, CDC20, ADAM23, NCAPG2, CYP4F12, NCAPD2, B4GALNT1, TTYH2, IP6K3, PBK, PLK1, CDC42EP4, CIT, CHAF1B,
NME2, PRR11, MAGED1, CYP4F2, CDKN3, CAMKK1, NME1-NME2, SLC43A2, SCG2, POC1A, LY6D, SSX4, MELK, RNF157, FKBP9, AKR1C3, ALDOC, CYP24A1, KIF15, SACK1D, FCHO1, NRBP2, ZWINT, MT2A, ANPEP,
CHAF1A, BIN1, SH3BP2, LBP, CLDN2, TOP2A, EXO1, SLC6A6, RAD51, ITGB3, IQGAP3, BCKDK, SLC19A1, VTN, CACNG7, AKR1B15, GRN, AURKB, NEK2, SLC12A8, PRTN3, FANCD2, STMN1, SAPCD2, ID2,
PTGDS, CACNG4, HHIPL2, C1S, SSX1, CA12, FKBP5, NRSN1, NCAPH, NID1, SSX4B, ITGB5, CIDEC, P2RY6, SYT12, CD14, SALL1, FLVCR2, DSN1, SSX9P, SIGMAR1, DDIT4, AKR1C1, KIFC1, ST6GAL1,
ST3GAL4, SULT1A4, IMPDH2, PTPRJ, AIF1L, ABCA1, MCM10, MAOA, NEURL1B, ALX4, CD68, NIT2, PRICKLE4, SMIM24, MAGEB2, HMGB2, PODXL2, AKR1C2, SULT1A3, CTSV, PIR, MCM3, ALDH3A1, CCND3, SPC24,
CDC25C, GRAMD1B, ZBTB16, RAD51AP1, DPYSL2, SLC8B1, SCNN1A, MCM5, PDGFD, NOL4L, UNC93B1, SLC44A2, AUNIP, PLOD1, GPI, VSIG10L, TUBB, SSX6P, RFX5, MCM4, THSD7A, PPM1M, PSRC1, EPHX1, KIF4B,
TMEM139, HAUS4, SSX5, HSD11B1, MAN2B1, CLSPN, MCM2, UBE2C, SPAG5, CCNF, PTDSS1, SYT3, MAGEB4, CDT1, CNN2, KIF14, CYP2S1, NUSAP1, F2RL2, CES1P1, TEDC2, SSX2, STRA6, ELF3, SSX7,
C1R, KIF2C, PCOLCE2, FANCG, LFNG, AKR1C4, FADS2, SNAI1, PTGES, DLGAP5, PADI3, C3, BRCA1, OLFML2A, LY6E, FOXM1, PIK3C2B, SDS, MT1X, GABRQ, CDC45, GTSE1, CA9, ABCG2, RAB3D,
SERPINF1, S100A4, POLE, CRISPLD2, TOX2, NME2P1, LPCAT4, DDC, SLC29A3, CEP55, RACGAP1, NBEAL2, CTSA, IFITM2, MSMB, TK1, KIF22, P2RX6, SSX2B, SRPX, NPTX1, TRAIP, CENPM, HSD17B6, SULT1A2,
HSPA8, FBLN1, TCF19, SLC7A7, SLC4A11, CCDC74A, MMP15, IFITM3, SERPINA3, THEM6, PCLAF, TRIP13, RASSF4, UCP2, PTK7, CRTAP, UBE2L6, MLXIPL, ASB9, BTD, ATP1A3, LGMN, TCN2, CENPF, PRC1,
TNS3, FMR1NB, GINS2, LGALS3BP, SNCG, EMP2, ALDH7A1, MAP2K6, GGT5, G6PD, DHCR24, GNAI2, ADAMTSL4, AURKA, COL6A1, TBXAS1, GTSF1, BUB1, ELANE, LRP1, HINT2, DEFB124, GASK1B, CDH1, MYBL2,
KYAT1, MALL, IFITM1, ASIC1, ERGIC1, SULT1A1, TPX2, ESPL1, MKI67, TTLL6, SSX3, APOC1, REN, MARVELD1, CES1, GINS4, INCENP, POLD1, PADI2, KANK2, FHOD3, ERRFI1, LTBR, CAT, HR,
CCNB1, BIRC5, SLC29A4, ASPM, RAB26, CCDC74B, GALNT14, NNMT, LRRC45, TACC3, G6PC3, ASS1, BUB1B, ZNF618, NOTCH3, CDC6, TRIOBP, FOXRED2, THEMIS2, UBE2T, CTSL, TPCN1, PGD, SGO1, SLC37A4,
CDC25B, IDH2, GLDC, CCNB2, PCK2, KIF4A, CPLX2, INHBE, CYP4F11, HJURP, RRM2, PRAG1, IMPA2, SHCBP1, E2F2, AGFG2, C1QTNF6, TGM2, FPR1, SSX8P, LRRC20, TSKU, MND1, CENPA, MAGEB1,
MYL9, RECQL4, CYP4F3, ANXA6, CRIP1, CKAP2L, ITGB4, RAP1GAP, GSR, TNS4, GUCA2A, SLC16A13, ST3GAL5, SUSD2, RNASEH2A, DPEP1, PBX1, KIF18B, TNFRSF1A, GPX2, TIMELESS, POLQ, POLA2, SMO, SCARA3,
ASF1B, AKR1B10, LMNB1, CLU, ID1, TMEM109, GABRA5, TROAP, KNSTRN, CACNG6, PLAU, HROB, HPD, PTGIR, FAH

Gene set: PMC4927116-pone.0158279.s006.xlsx-Up-regulated genes-Table S2 Up-regulated Genes By PGL In A549 Cells
Study: PMC4927116
